vulval cell fate specification (GO:0072327)
Caenorhabditis elegans, WormEnrichr library Coexpression Predicted GO Biological Process 2018

Set type: genes predicted for the term from their co-expression with genes already linked to it

Genes (200):
aat-3, acn-1, acr-8, acy-3, aex-3, afd-1, ajm-1, alg-1, apa-2, apl-1, asd-2, atf-2, atgp-1, B0198.3, bicd-1, blmp-1, bug-1, bus-8, C14B9.2, C24A8.6, cam-1, cbp-1, cdh-3, cdh-4, cfi-1,
chd-3, che-3, clec-78, col-76, col-99, crb-1, cst-2, ddr-1, deb-1, dep-1, dgn-1, dlg-1, dre-1, dyc-1, dys-1, eat-17, ebax-1, eef-1A.2, efn-2, egl-10, egl-15, egl-19, egl-30, egl-44, egl-46,
emb-9, epi-1, eps-8, etr-1, exc-5, exc-7, F11E6.8, F26A10.2, F43B10.1, F54D1.6, fmi-1, frm-2, frm-3, ftt-2, fut-8, gap-2, gck-4, gid-2, gldi-7, gon-1, gpb-1, grdn-1, grh-1, hbl-1, hda-4,
hif-1, hlb-1, hsp-3, hst-3.2, ikb-1, jac-1, jmjd-3.1, jph-1, kin-2, kin-20, klc-2, kpc-1, lam-1, lam-2, ldb-1, let-2, let-268, let-4, let-526, let-805, lgl-1, lin-14, lin-17, lin-59, lrch-1,
lrk-1, lrp-1, lrp-2, madd-2, magi-1, mca-3, mig-10, mig-15, mig-6, mlk-1, mrp-1, myo-3, myrf-2, nab-1, nhl-1, nhr-3, nid-1, nkb-1, nlg-1, pac-1, par-1, pat-12, pat-2, pat-4, phy-2,
plx-1, plx-2, pry-1, ptp-3, ptr-1, ptrn-1, R09E10.5, rbc-1, rgl-1, rig-6, rpm-1, rrc-1, sax-3, sdpn-1, sec-16A.2, sem-4, set-16, set-30, shn-1, slo-1, slt-1, sma-1, sma-9, smp-1, snf-1,
soc-2, spc-1, sqt-3, sup-12, sup-26, sup-37, syd-1, syd-2, syg-1, syg-2, T04B8.5, tag-343, tax-6, ten-1, tln-1, toca-1, tol-1, tpa-1, tsp-14, ttx-1, tub-2, twk-11, twk-8, uig-1, unc-112,
unc-116, unc-16, unc-33, unc-34, unc-36, unc-44, unc-5, unc-51, unc-52, unc-53, unc-6, unc-68, unc-70, unc-73, unc-82, unc-83, vab-1, vab-10, vab-19, vab-3, zag-1, ZC190.4, zfh-2, zfp-1, zoo-1
